Organism: Homo sapiens
Source: miEAA, miRTarBase mature

microRNAs (40):
- hsa-miR-3128
- hsa-miR-144-3p
- hsa-miR-6868-5p
- hsa-miR-191-5p
- hsa-miR-186-5p
- hsa-miR-1-3p
- hsa-miR-16-1-3p
- hsa-miR-885-3p
- hsa-miR-4720-5p
- hsa-miR-5682
- hsa-miR-101-3p
- hsa-miR-338-5p
- hsa-miR-6871-3p
- hsa-miR-6805-3p
- hsa-miR-585-5p
- hsa-miR-1185-2-3p
- hsa-miR-760
- hsa-miR-124-3p
- hsa-miR-29a-3p
- hsa-miR-5691
- hsa-miR-29c-3p
- hsa-miR-922
- hsa-miR-4712-5p
- hsa-miR-3194-3p
- hsa-miR-8057
- hsa-miR-548c-3p
- hsa-miR-6757-5p
- hsa-miR-4799-3p
- hsa-let-7f-2-3p
- hsa-miR-4774-3p
- hsa-miR-1277-5p
- hsa-miR-1322
- hsa-miR-29b-3p
- hsa-miR-16-5p
- hsa-miR-770-5p
- hsa-miR-5588-5p
- hsa-miR-3152-5p
- hsa-miR-1185-1-3p
- hsa-miR-3162-5p
- hsa-miR-6822-3p

microRNA set: GOLGA7
